# Hrd1p ubiquitin ligase ERAD-L complex (GO:0000839)

Organism: Saccharomyces cerevisiae
Source: YeastEnrichr library GO Cellular Component 2018
Set type: genes annotated to a Gene Ontology cellular component

Genes (12):
- DER1 (derlin)
- UBC7 (E2 ubiquitin-conjugating protein UBC7)
- DFM1 (Dfm1p)
- HRD1 (E3 ubiquitin-protein ligase HRD1)
- YOS9 (Yos9p)
- NPL4 (nuclear protein localization protein 4)
- UFD1 (polyubiquitin-binding protein UFD1)
- USA1 (Usa1p)
- UBX2 (Ubx2p)
- CDC48 (AAA family ATPase CDC48)
- HRD3 (ubiquitin ligase complex subunit HRD3)
- CUE1 (Cue1p)
